microRNA set: snRNA transcription
Species: Homo sapiens
Database: miEAA, miRPathDB GO Biological process mature

microRNAs (5):
- hsa-miR-4465
- hsa-let-7b-5p
- hsa-miR-1297
- hsa-miR-296-5p
- hsa-miR-410-3p
